Organism: Homo sapiens
Source: Gene Ontology annotations
Aspect: biological process
Evidence codes: IEA electronic annotation; ISS sequence or structural similarity

Genes annotated directly (1):
- FAIM2 (Fas apoptotic inhibitory molecule 2): involved in, ISS; IEA

Genes annotated directly: involved in, IEA (5):
HSPA5, SEZ6, SEZ6L, SEZ6L2, UQCRQ

Further genes annotated to more specific terms (9):
FOXP2, AGTPBP1, LHX1, KIF14, DLL1, COQ8B, WHRN, ATP7A, CEND1

GO term: cerebellar Purkinje cell layer development
The process whose specific outcome is the progression of the cerebellar Purkinje cell layer over time, from its formation to the mature structure. The Purkinje cell layer lies just underneath the molecular layer of the cerebellar cortex. It contains the neuronal cell bodies of the Purkinje cells that are arranged side by side in a single layer. Candelabrum interneurons are vertically oriented between the Purkinje cells. Purkinje neurons are inhibitory and provide the output of the cerebellar cortex through axons that project into the white matter. Extensive dendritic trees from the Purkinje cells extend upward in a single plane into the molecular layer where they synapse with parallel fibers of granule cells.
Identifier: GO:0021680
Parent terms: is a animal gross anatomical part developmental process; part of cerebellar cortex development
Child terms with annotated genes: cerebellar Purkinje cell layer morphogenesis (10)
